Breast_Chang04_772genes_WoundHealing_CSR_genes
Homo sapiens, GeneSigDB

Universal serum response. Wound Healing Signature

Tissue: Breast
Study organism: Human
Platform: Custom cDNA Array
Source paper: PMID 14737219, CSRgenes1

Genes (589):
ABCC5 ABHD14B AC010859.1 AC013759.1 ACCS ACIN1 ACSL3 ACSS2 ACTC1 ACTL6A ADAMTS1 ADD3 ADGRA2 AIMP2 ALKBH7 AMD1 ANG ANGEL1 ANKDD1A ANKRD10 ANKRD12 ANLN ANP32E APOD APOO
APP ARHGAP12 ARHGEF3 ARHGEF40 ARID5B ARL4A ARMCX3 ASF1B ATAD2 ATOSA ATP6V0A1 AURKA AXIN2 AZI2 BARD1 BBC3 BCCIP BCL6 BDH2 BHLHE40 BIRC5 BLTP1 BRCA2 BRIP1 BUB1
BUB1B BUB3 C11orf24 C17orf58 C19orf48P C1orf198 C1RL C1S CALCOCO1 CAMLG CASP3 CBLN3 CBX1 CCNA2 CCNB2 CCNF CCNG2 CCNL2 CCT5 CD46 CD82 CDC14B CDC25A CDC25C CDC6
CDCA4 CDCA5 CDCA7 CDCA8 CDK1 CDK11A CDK2 CDKL5 CDKN1A CDKN1C CDKN3 CENPA CENPF CENPM CENPN CENPO CENPQ CENPU CENPW CEP78 CFB CHEK1 CKAP2 CKAP2L CKLF
CKS1B CKS2 CLCF1 CLCN6 CLIC2 CMC2 CMSS1 CNTNAP1 COPB2 COPS6 COQ2 CORO1C CORT COTL1 COX17 CPAP CPED1 CREBRF CRTAP CSF1 CST3 CTNNA1 CTNS CTSF CYBRD1
CYCS CYP21A2 CYP27A1 DAB2 DBNDD1 DCBLD2 DCK DCLRE1B DDIAS DDIT3 DDX60L DEPDC1 DEPDC1B DEPP1 DERL1 DHFR DIAPH3 DKC1 DLEU1 DLEU2 DLGAP5 DNAAF4 DNAJC21 DNAJC9 DNM1
DONSON DPP7 DPYSL2 DTYMK DUSP22 DUT DYNLT1 E2F1 EBNA1BP2 ECHDC2 EEF1E1 EFHC1 EIF2AK1 EIF4E3 EIF4EBP1 EIF4G1 ELOC EMC1 EMP2 ENO1 EPHB1 ERLIN1 ERRFI1 ESCO2 ESYT2
ETF1 ETV1 EXO1 EXOSC8 EZH2 EZR F10 F3 FABP3 FABP5 FADS1 FADS2 FAM111B FAM167A FAM171B FAM216A FANCA FANCG FANCI FARSA FARSB FAXDC2 FBXO41 FCGRT FDPS
FEN1 FLNC FOXM1 FUT8 FYCO1 FYRD1 G2E3 GABARAPL1 GABBR1 GAS2L3 GASK1B GATM GGH GINS2 GINS3 GLRX3 GLS GMNN GNG11 GNPTAB GPLD1 GSN GSTCD GSTM2 GTSE1
H2AC6 H2AX H2AZ1 H2AZ2 HACD2 HAS2 HAUS1 HDAC5 HECA HELLS HGSNAT HJURP HMGB1 HMGCS1 HMGN2 HMMR HNRNPAB HNRNPR HSD17B7 HYLS1 ID2 ID3 IDI1 IFRD2 IFT25
IGBP1 IGIP IL1R1 IL32 IL6ST IL7R ILF2 IMP4 INSIG1 IPO4 IRAK3 ISCU ITGA6 ITPKB JAG1 JPT1 JPT2 KDM5B KIF20B KIF22 KIF23 KIFC1 KIT KLHL24 KLHL5
KLKB1 KNTC1 KRR1 LDB1 LDLR LIPA LMNB1 LMNB2 LOXL2 LPIN1 LRIG2 LRP1 LRRC40 LSM3 LSM4 LSS LUM LYAR LYPLA2 MAD2L1 MAF MAGI2 MAGOHB MAN1A1 MAP3K8
MAPK13 MAPRE1 MBOAT1 MBP MBTD1 MCM2 MCM3 MCM4 MCM5 MCM6 MCM7 MCTS1 MED27 MEF2D MEGF8 MELK MET MFGE8 MFSD11 MIMS2 MKKS MLLT6 MNAT1 MND1 MNT
MRPL15 MRPL37 MRPS16 MRPS28 MRPS6 MRTO4 MSMO1 MSN MT1F MT3 MTHFD1 MTURN MVD MXI1 MYBL1 MYBL2 MYCBP MYL6 MZT1 NCAPD3 NCAPH NCEH1 NCLN NCOA3 NDC1
NDRG1 NHP2 NKAPD1 NLN NLRP2 NME1 NOP16 NOTCH2NLA NPTN NRIP3 NUDT1 NUDT15 NUF2 NUP107 NUP35 NUP58 NUP85 NUP93 NUPR1 NUSAP1 NUTF2 NYNRIN OLFML2A OSBPL8 PA2G4
PAICS PARP14 PBK PBXIP1 PCLAF PCMTD1 PCNA PDAP1 PDCD4 PDIA4 PDK2 PDLIM7 PDXP PDZRN3 PFKP PFN1 PGM2 PHF19 PHF21A PHTF2 PIK3IP1 PIMREG PITPNC1 PKIG PKMYT1
PLA2R1 PLAAT4 PLAUR PLD3 PLG PLK1 PLK4 PLOD2 PLXNB1 PNN PNO1 PNRC1 POC1A POLE2 POLE3 POLR3K POR PPIH PRIM1 PRR11 PRUNE2 PSMA7 PSMC3 PSMD12 PSMD14
PSMD2 PSRC1 PTMA PTPRU PTS PTTG1 PWP1 PYROXD2 RAB11FIP2 RAB3B RAD51AP1 RANBP1 RANGAP1 RBM4 RBMX RECQL4 REV3L RFC2 RFC3 RFC4 RGS8 RHOC RNASEH2A RNF138 RNF146
RNF213 RNF41 RPL37 RPN1 RPP40 RRM1 RRM2 RRM2B RUMY2 RUMY4 RUVBL1 SACK1D SAR1B SATB1 SCD SDC1 SELENBP1 SEPTIN11 SERF2 SERPING1 SESN1 SESN2 SF3B1 SFTPB SH3BP5L
SH3PXD2B SH3YL1 SHFL SKA2 SKA3 SLC16A1 SLC22A17 SLC25A10 SLC25A21 SLC25A36 SLC25A40 SLC25A5 SLC27A1 SLC29A2 SLC35E2B SLC40A1 SLPI SMC2 SMC4 SMS SMURF2 SNRNP70 SNRPA SNRPA1 SNRPB
SNRPC SNRPD1 SNRPE SNX18 SOD2 SPAG17 SPAG5 SPDL1 SPRYD7 SQLE SQOR SRM SSR3 ST6GAL1 STK17A STRA13 SUMF1 SVEP1 SVIL TACC3 TAGLN TDP1 TEX30 TFDP2 TFPI2
TIMM50 TIMP1 TIMP2 TIPIN TMEM130 TNFAIP2 TNFAIP8 TNFRSF12A TNFSF13 TOMM40 TOP2A TP53INP1 TPI1 TPM1 TPM2 TPM3 TPRKB TPX2 TRA2B TRANK1 TRIM22 TRIP13 TSC22D1 TSC22D3 TSN
TUBA3D TUBA4A TUBB TUBB4B TUBG1 TYMS UAP1 UBE2C UBE2J1 UBE2T UCK2 UHRF1 UMPS UQCR10 USP1 VAMP4 VDAC1 VTA1 WBP1L WBP2 WDHD1 WDR26 WDR54 WIPI1 WSB1
WSB2 WTAP YPEL3 YWHAH ZBTB17 ZBTB47 ZCCHC24 ZKSCAN1 ZNF106 ZNF83 ZNHIT2 ZNRD2 ZWILCH ZWINT
